Organism: Candida albicans SC5314
Source: Gene Ontology annotations
Aspect: cellular component
Evidence codes: IBA biological aspect of ancestor

Genes annotated directly (2):
- UBA2 (E1 ubiquitin-activating protein): part of, IBA
- CAALFM_CR02770CA (E1 ubiquitin-activating protein): part of, IBA

GO term: SUMO activating enzyme complex
A conserved heterodimeric complex with SUMO activating enzyme activity.
Identifier: GO:0031510
Synonyms: SAE; SUMO E1 activator enzyme complex
Parent terms: is a nuclear protein-containing complex; is a catalytic complex
